Gene list: TRAPPC6B
Species: Homo sapiens
Database: Harmonizome dataset Pathway Commons Protein-Protein Interactions
Description: trafficking protein particle complex 6B. TRAPPC6B is a component of TRAPP complexes, which are tethering complexes involved in vesicle transport (Kummel et al., 2005 [PubMed 16025134]).[supplied by OMIM, Mar 2008] (NCBI Entrez Gene Database, 122553)
Link: http://www.ncbi.nlm.nih.gov/gene/122553
Set type: interacting protein
Association: protein-protein associations from low-throughput or high-throughput protein-protein interaction data
Measurement: association by data aggregation

Genes (16):
HSPA1B, RAB3IP, TMEM102, TRAPPC1, TRAPPC10, TRAPPC12, TRAPPC2, TRAPPC2L, TRAPPC3, TRAPPC3L, TRAPPC4, TRAPPC5, TRAPPC6A, TRAPPC8, TRAPPC9, UBC
